GO term: endosome lumen
Species: Canis lupus familiaris
Database: Gene Ontology annotations
Description: The volume enclosed by the membrane of an endosome.
Identifier: GO:0031904
Parent terms: is a intracellular organelle lumen; part of endosome
Aspect: cellular component
Evidence codes: IEA electronic annotation

Genes annotated directly (2):
- CTSD (cathepsin D): is active in, IEA
- PTPN1 (protein tyrosine phosphatase non-receptor type 1): is active in, IEA

Genes annotated directly: located in, IEA (5):
CD63 LRP2 LRPAP1 NGF PRF1
